Organism: Mus musculus
Source: miEAA, GO Annotations mature

microRNAs (1):
mmu-miR-155-5p

microRNA set: positive regulation of glial cell migration (GO:1903977)
